Organism: Candida parapsilosis CDC317
Source: Gene Ontology annotations
Aspect: cellular component
Evidence codes: IEA electronic annotation

Genes annotated directly (2):
- CPAR2_702580 (uncharacterized protein): located in, IEA
- SEC34 (Golgi transport complex subunit): located in, IEA

GO term: cis-Golgi network
The network of interconnected tubular and cisternal structures located at the convex side of the Golgi apparatus, which abuts the endoplasmic reticulum.
Identifier: GO:0005801
Synonyms: cis Golgi network
Parent terms: is a intracellular membrane-bounded organelle; part of Golgi apparatus
